# Adult-onset myasthenia gravis ORPHA:391490

Organism: Homo sapiens
Source: Enrichr library Orphanet Augmented 2021
Set type: genes associated with a disease
Resource: http://www.orphadata.org/

Genes (103):
GIMAP6, CTSS, CD52, GBP4, IGKC, LAIR1, GIMAP7, TLR7, TNFRSF11A, IGHM, HLA-DQA1, EVI2B, SLAMF7, FYB1, GIMAP4, GIMAP5, ITK, DOCK8, PTPRC, LILRB2, CYTH4, MX2, SP140, CASP10, CCL5,
GVINP1, LILRB1, SNX20, LILRB4, LCP2, CLEC7A, KLRB1, IL2RG, GPR18, CD48, FGD2, IKZF3, PLEK, IRF8, CD6, CD86, FCGR2B, IL10RA, CLEC2D, GIMAP8, CTLA4, MPEG1, PARVG, GPR65, CD28,
TRAF3IP3, CD3E, SASH3, CD74, MYO1F, GPR183, JAML, TIGIT, PARP15, MYO1G, CFLAR, CD2, ARHGAP30, RGS1, BIN2, CYTIP, CD5, SLAMF1, IGSF6, HAVCR2, ARHGAP15, MS4A6A, ITGAX, IL2RA, TAGAP,
IL16, P2RY10, LY9, SLAMF6, ITGAL, PYHIN1, FGL2, ZBP1, NCKAP1L, GPR171, AOAH, GIMAP1, ZC3H12D, CD53, CCR5, KLHL6, CCL4, ICOS, CD84, PIK3R5, TNFSF8, IL12RB1, FCGR3A, GBP5, LY75,
CIITA, IRF4, MS4A7
